colorectal cancer, susceptibility to, 12
Homo sapiens, GenCC gene-disease validity submissions

Identifier: MONDO:0014038

Genes (1):
- POLE (DNA polymerase epsilon, catalytic subunit): strong (autosomal dominant, Ambry Genetics); strong (autosomal dominant, Genomics England PanelApp); strong (autosomal dominant, Labcorp Genetics (formerly Invitae)) PMID:23263490 PMID:23585368
